ileal mucosa
Homo sapiens, TISSUES (Jensen lab), knowledge channel; confidence from 1 to 5

Identifier: BTO:0000619
Parent terms: is a intestinal mucosa; part of ileum
Aspect: BrendaTissueOBO

Genes annotated directly: confidence 4, UniProtKB-RC (43):
- B3GNT6 (UDP-GlcNAc:betaGal beta-1,3-N-acetylglucosaminyltransferase 6)
- BANK1 (B cell scaffold protein with ankyrin repeats 1)
- C14orf119 (chromosome 14 open reading frame 119)
- CDC42EP4 (CDC42 effector protein 4)
- CDHR3 (cadherin related family member 3)
- CHN2 (chimerin 2)
- CIDEB (cell death inducing DFFA like effector b)
- COG4 (component of oligomeric golgi complex 4)
- CREB3L3 (cAMP responsive element binding protein 3 like 3)
- DCAF10 (DDB1 and CUL4 associated factor 10)
- DENND1C (DENN domain containing 1C)
- DHX35 (DEAH-box helicase 35)
- FAM111A (FAM111 trypsin like peptidase A)
- FAM13A (family with sequence similarity 13 member A)
- HCK (HCK proto-oncogene, Src family tyrosine kinase)
- HHLA2 (HHLA2 member of B7 family)
- HKDC1 (hexokinase domain containing 1)
- MAGI3 (membrane associated guanylate kinase, WW and PDZ domain containing 3)
- MARCHF1 (membrane associated ring-CH-type finger 1)
- METTL25 (methyltransferase like 25)
- MFN1 (mitofusin 1)
- MLLT6 (MLLT6, PHD finger containing)
- NABP1 (nucleic acid binding protein 1)
- PAG1 (phosphoprotein membrane anchor with glycosphingolipid microdomains 1)
- PEX26 (peroxisomal biogenesis factor 26)
- PID1 (phosphotyrosine interaction domain containing 1)
- PLA2G2A (phospholipase A2 group IIA)
- POF1B (POF1B actin binding protein)
- PPP4R3A (protein phosphatase 4 regulatory subunit 3A)
- RNF20 (ring finger protein 20)
- SLC13A1 (solute carrier family 13 member 1)
- SLITRK6 (SLIT and NTRK like family member 6)
- SP110 (SP110 nuclear body protein)
- SUSD2 (sushi domain containing 2)
- TERF2IP (TERF2 interacting protein)
- TM4SF20 (transmembrane 4 L six family member 20)
- TMEM260 (transmembrane protein 260)
- TMIGD1 (transmembrane and immunoglobulin domain containing 1)
- TTC38 (tetratricopeptide repeat domain 38)
- VIRMA (vir like m6A methyltransferase associated)
- VPS35 (VPS35 retromer complex component)
- VSIG10 (V-set and immunoglobulin domain containing 10)
- YTHDF1 (YTH N6-methyladenosine RNA binding protein F1)
